# negative regulation of protein localization to cell cortex

Organism: Canis lupus familiaris
Source: Gene Ontology annotations
Aspect: biological process
Evidence codes: IEA electronic annotation

Any process that stops, prevents or reduces the frequency, rate or extent of protein localization to cell cortex.

Genes annotated directly (1):
- SAPCD2 (suppressor APC domain containing 2): involved in, IEA

Identifier: GO:1904777
Synonyms: down regulation of protein localisation to cell cortex; down regulation of protein localization to cell cortex; down-regulation of protein localisation to cell cortex; down-regulation of protein localization to cell cortex; downregulation of protein localisation to cell cortex; downregulation of protein localization to cell cortex
Parent terms: is a negative regulation of protein localization to cell periphery; is a regulation of protein localization to cell cortex
Regulates: negatively regulates protein localization to cell cortex
